Organism: Caenorhabditis elegans
Source: WormEnrichr library Coexpression Predicted GO Biological Process 2018
Set type: genes predicted for the term from their co-expression with genes already linked to it

Genes (200):
aars-2, algn-8, alkb-8, ama-1, ani-1, apc-1, apc-17, arid-1, aspm-1, athp-2, atl-1, atm-1, bmk-1, cand-1, catp-6, ced-3, ced-5, cin-4, clk-2, cmtr-1, cogc-1, coh-4, cpsf-1, cua-1, cye-1,
cyh-1, dcr-1, ddb-1, depd-5, dhc-1, dis-3, dna-2, dnc-1, dog-1, eel-1, egl-45, ego-1, elpc-1, F25G6.9, F26F2.7, F44E7.4, F52C6.3, fcd-2, fln-1, gcn-1, gcn-2, gex-3, gla-3, gld-4, glo-2,
glp-1, gop-1, hcp-1, hcp-2, hecd-1, him-1, him-6, hrde-1, htp-3, icp-1, imb-3, ints-1, ints-2, isw-1, jmjd-1.2, K12D12.5, klp-18, klp-19, let-363, let-711, let-765, lex-1, lin-13, lpd-3, M04F3.5,
mel-28, mes-3, met-2, mlst-8, mrck-1, mre-11, mrp-4, mrp-7, msh-5, msh-6, mtcu-2, mtr-4, mut-14, mut-7, nhl-2, nmy-2, nos-1, nos-3, npp-10, npp-14, npp-15, npp-21, npp-3, npp-6, npp-7,
npp-8, npp-9, ocrl-1, pad-1, par-3, par-4, parg-1, phf-10, phka-1, pifk-1A, pigg-1, pold-1, pole-1, polq-1, prde-1, prg-1, prp-8, psme-4, puf-8, R05D3.12, R06F6.8, rde-1, rga-3, rga-4, rgr-1,
rha-1, rha-2, rict-1, rin-1, rme-2, rme-8, rod-1, rpn-2, rrf-3, rtel-1, sart-3, scc-1, scc-2, scc-3, sel-5, sep-1, set-9, sftb-1, sin-3, sinh-1, smc-4, smg-3, smg-8, smgl-1, smgl-2,
snf-6, snrp-200, spd-1, spd-5, spr-5, sqv-5, sqv-6, ssl-1, such-1, T05H10.1, taf-2, taf-6.2, tat-3, tbcd-1, tbck-1, tftc-1, thoc-2, tim-1, toe-1, top-2, top-3A, top-3B, tpp-2, tra-2, trr-1,
uba-2, ubr-1, ubr-5, unc-71, vbh-1, vps-11, vps-13D, vps-15, vps-18, vps-35, vps-54, wago-4, wnk-1, wrn-1, xpc-1, xpd-1, xpf-1, xpo-3, Y45F10D.7, Y48C3A.20, Y53C12B.1, Y54E10A.11, Y57A10A.31, znfx-1, zyg-9

Gene list: mRNA catabolic process (GO:0006402)
